Factor: ATF3 (activating transcription factor 3)
Organism: Homo sapiens
Source: ChIP-Atlas target genes
Method: ChIP-seq peaks within 1 kb of the transcription start site, averaged over public experiments; at most 1,000 genes are listed

Genes ranked by mean peak score (1000):
GZF1, PDAP1, BUD31, STK40, ATF3, TRMO, H4C8, RPS29, KNL1, KLHL12, RBM42, ETFDH, C4orf46, YARS1, S100PBP, WASHC5, NSMCE2, SLC7A11, HES4, HERPUD1, ATG7, HAUS5, MRPS15, TIMM44, EIF2S3,
CYCS, EIF1, PAK1, IARS1, NCOA7, AOPEP, PGAP2, ARG2, H4C5, SCLT1, C4orf33, ATG5, OXNAD1, DPH3, PYCR1, CNDP2, AP2B1, MAGOHB, TIPRL, PRC1, RPL24, ZNF593, C1orf232, CLCN3, SULT2B1,
NUDT18, CCDC9, STX12, MAPKAPK5, WHR1, DXO, BCL6, PARP2, HOXB9, LUC7L2, CNTROB, ZC3H4, FMC1-LUC7L2, FMC1, TRUB1, TBL1X, HPS5, GTF2H1, GOT1, TARS1, GARS1, ATP9B, TRIP6, NOC4L, DDX51,
BDP1, RNF166, MYL6, CTU2, TRIAP1, NEK2, PPP1R15B, CCNI, RAB11B, NF1, P4HB, MTHFSD, CWC25, APTX, PLEKHH3, MRPL55, USP9X, UBR4, SSNA1, ANAPC2, CMTR1, PARD6A, ACD, DAGLB, SLC35F5,
EIF2S2, TRIB3, UBE4A, CHMP3, VPS37B, TBC1D25, ACAD9, PUM3, ZNHIT2, EXOSC9, MTRNR2L2, POGLUT3, NSUN4, PHF8, MARS1, ARHGAP9, DDIT4, PLTP, RPP14, HTD2, LRIF1, GHITM, KRTAP2-4, GPAM, TTC1,
RNF44, STAT6, HSD17B7, TBL3, PPP2R5B, CBX4, DDX10, ANAPC10, ABCE1, RAB5IF, HECA, RPS6KB2, BIRC2, DUSP1, CIAO3, UMPS, MICALL1, UBE2H, TRMT61B, TEAD1, USP36, ATP5MC1, GLYCTK, DDIT3, MXD1,
ULBP1, TNFAIP1, WASHC2C, PHPT1, BRD2, IFT20, TCF3, COQ7, ZFAND3, C1orf74, ZNF76, SKA1, ADNP2, CHAC1, FBXO48, APLF, SACM1L, ACOX3, RSL24D1, CARD9, NUP42, YTHDC2, RNF139, TRIB1, MRPS30,
MAPRE2, LTA4H, CSTF3, ZBTB38, RPL9, LIAS, RFX1, ISG20, KLK8, NUP153, TSFM, AP5Z1, RAB30, SREBF2, ESYT1, PSTK, RAD23A, ING4, ZNG1E, ESYT2, PPIL2, TMEM259, IBA57, LAMP1, COQ5,
C19orf48P, BSDC1, ARIH1, AHCYL1, ZNG1C, ACTR1B, MTRNR2L8, LARP1, ZNF460, TRNT1, LZTFL1, ZZEF1, CYB5D2, VPS4B, FAF1, CCDC124, ABT1, ELP1, ABITRAM, RPL13A, B3GAT3, HSPA6, PRMT5, ILF2, CDKL3,
UBE2B, ZNG1F, LARS1, HEXA, ADGRG3, UBB, PSMD3, DCUN1D5, TRMT44, NFX1, PTPRS, GSN, GET4, H4C2, NARS1, KMT2A, KICS2, WASHC2A, RFFL, KLC1, LRRC8A, KYAT1, BTG3, MAFF, BCAT1,
RCAN1, CMSS1, PPEF1, NDUFS7, GPR137, NFE2L2, SIAH1, MTHFR, CLCN6, SECISBP2, POLR3E, NDC80, METTL4, MRPL4, CCDC86, TSTD2, NCBP1, ATXN1L, MRM3, GLOD4, POLG, ATP6V0D1, SPRED2, KAT5, TAF11,
DNAJC27, RRP1, PPM1A, LRIG2, ZNF839, IFT57, PLD3, C19orf47, ADAR, OCIAD1, CLCN7, ARHGAP45, MCOLN1, KMT5C, CREB5, NUP214, TIA1, ZNG1B, ZFYVE27, PPIG, BCAR3, ZBTB37, SCYL3, RPL6, DCT,
LRRC57, HAUS2, CDC42, METTL26, ZNF335, CALCOCO2, DPP9, ZNF543, SCYL2, DEPDC4, JUN, S100A2, RLF, CNOT1, PTPN11, SGTA, SLC35A4, APBB3, CFAP418, PRRC2A, KATNIP, GTF3C1, MYNN, CIC, FDXR,
TXNDC12, BTF3L4, GBA1, NOLC1, PURB, STXBP3, LDAH, PPIL4, B4GAT1, RAB11A, SSU72, CAMTA1, ZBTB21, TXNL1, BEST1, LYRM1, DCUN1D3, FANCD2, H4C15, H4C14, MMGT1, BRAF, GPSM3, EPS15, COX8A,
AMDHD2, DHDDS, H2AC16, SLC33A1, POLR1H, SUN1, FAAP20, EMP3, UBN1, GLYR1, YWHAH, TRMT5, SLC38A6, RHOQ, ATP6V1E2, BCL2L13, HDLBP, SEPTIN2, BRCA1, RPA3, TSPAN31, PKN2, PINX1, ILF3, ZNF687,
MTHFD1L, INHBE, GTPBP2, VIM, CLPB, SOCS2, NAGPA, COX18, MARCHF8, NEURL2, CTSA, WFDC3, DNTTIP1, PFAS, UBE2Q1, PLEKHG2, EFR3A, HPD, UBXN4, DDX19B, GTF2H3, EIF2B1, RNPS1, DUS2, DDX28,
CDC5L, SARAF, TSN, PRKN, PACRG, ZFP69B, TTC39A, ZNF268, JOSD1, CHMP1B, POT1, CASP9, CREB3L2, KLF11, H2BC12, H2AC12, WDR4, ZSCAN5A, AARS1, RMND1, DCPH1, ZNF547, TRAPPC2B, GALNT11, ELF1,
EFCAB14, MFN2, THADA, ASNS, ALS2, ORMDL3, SHMT2, MYL5, ATP5ME, TTC16, PTRH1, TSEN15, B3GALNT2, IQCN, CAMK2D, TFCP2, SLC38A7, COLGALT1, SLFN12, NBEAL1, MBNL2, SULT1A4, SULT1A3, C1D, UBQLN1,
ZGRF1, LARP7, ISL2, H2AZ1, SLC25A45, ID1, SNX12, TMEM208, FBXL9P, RPUSD4, SIRAL1, OXSR1, FAM53C, CDC25C, NARS2, CDK11A, FAM149B1, ECD, MED20, BYSL, TSR3, GNPTG, PACSIN2, UTP25, MFSD1,
SLC9B1, SNAPC5, CACUL1, CLU, SPTLC1, SLC3A2, SLC35A5, ATG3, ATP6V0B, EIF4E, VPS33A, MOSPD3, RRAGC, MIDEAS, RPLP2, GARIN5A, EMC10, BLTP3A, MED9, PRCD, AASDH, CDK4, COMMD9, SPNS1, TFPT,
GPT2, DDX21, CHMP4C, SAMD4A, RNMT, MIMS1, RAD18, KCTD20, HMGN4, MAGOH, CNPPD1, SRRD, HPS4, RNF7, PRPF31, RAD9A, BAX, ARMC12, IL20RB, PHF7, BAP1, GFOD1, FOSL2, CENPW, TM9SF4,
RETREG2, CCDC174, SPAG9, METTL1, EEF1AKMT3, ELP5, CTDNEP1, WDR74, HIC2, DDX19A, PPP2R2D, POMZP3, PABIR1, RAB1A, CARS1, MBIP, TM2D2, FUT3, ADAM9, KMT2E, NAT10, ATP6V1G1, PABIR3, LANCL2, RFC1,
MSANTD3, LAP3, CTH, CCDC59, PSMB2, EPRS1, STEEP1, TMEM187, HCFC1, FRAT1, ALOXE3, H3C2, PPP6R3, STRIP1, LTN1, RAI14, KLHL15, CENPN, KCNMA1, PNPLA4, MRTFA, LOXL3, DOK1, MIA3, SARS1,
ZFPL1, CDCA5, KANSL1L, ATP6V1C1, DHX40, LAPTM4B, BLOC1S1, HSPE1-MOB4, HSPE1, HSPD1, SPPL3, NME1-NME2, NME1, RTN4, TRAPPC3, AHI1, CFAP410, TES, ZNF367, CLIC4, SLC67A1, NIPA2, HAX1, SMARCC2, FBXW7,
CRELD1, AJUBA, WDR45, PEF1, ADPGK, FBXO31, HAGH, FAHD1, THRAP3, ARMC5, PSMD9, PAF1, APOLD1, GTPBP10, TAGLN2, SLC25A37, PPFIA3, C19orf73, LOC388282, CEP162, MRPL2, LMNA, KLC4, RAB7A, N4BP1,
UQCC4, WDR62, THAP8, TMEM9, PIP4P1, ENSA, PWP1, USP22, C11orf65, DUSP23, JOSD2, F3, ZNF721, PIGG, KIF15, KIAA1143, RMDN3, ZNF669, MLH1, EPM2AIP1, CLTB, SPHK2, ATP6V1H, ZBTB40, TRAPPC2L,
GALNS, SLC35E1, AP5S1, CDADC1, ZNF184, RPL23, TMEM181, LRRC23, GOLPH3, PDE4A, NRBF2, ERLIN2, ANXA4, IMPDH2, BZW2, VAMP7, SHISA5, DNAJC19, CYTH1, RANBP6, ANKRD17, ZNF165, MAP2K3, SPRYD4, SUMF1,
SNX5, MGME1, AAK1, GAA, PSMB6, SCAND3, CRNDE, PLK3, IPO11, CCNL1, SDCBP2, RPL18, MAFG, HOMER1, TRMT10A, MTTP, GRSF1, IRGQ, CUTA, CLN3, ANG, LRRC59, SH2B3, MAST2, ZNF576,
TBC1D22A, BCAS2, TBC1D30, GNS, SLC5A11, POLR3F, DZANK1, VASP, SUPV3L1, CHAF1A, ZBTB10, AFF4, ARL14EPL, MORF4L1, PRR3, DVL2, MAP7D1, TNFRSF12A, SLC1A4, ABCG1, TSC2, NTHL1, HSPA9, MRPS18C, HELQ,
RBBP5, CHMP4B, CCDC107, VPS45, RNASE4, SCAF1, SLC45A4, NRAS, HINT3, BTG1, RRAS, ERP29, CCNA2, KRT18, TAF10, TIMM13, CC2D1B, MVK, RASSF1, HEXB, XRN2, SHF, YME1L1, NOP9, DHRS1,
THAP4, ATG4B, OSGEP, APEX1, SGO1, SRSF2, MFSD11, WDR75, ALG13, FOSB, DUSP8, SPI1, GNL1, FBXO38, DNPH1, VAMP5, SSBP1, CELF1, WDR25, WARS1, ZNF507, BMERB1, RBM18, MRRF, E4F1,
RBM15B, DUSP3, WDR81, OGDH, SMIM30, NPHP1, RBP5, CLSTN3, SERF2, SLC1A5, ANKRD12, ZNF512, SESN2, SHPK, CTNS, ANKRD1, COMMD4, GPR3, AIG1, DYNLT4, ZNF575, ZNF219, TTI2, POLI, ANKS1A,
CALM2, SIK3, ZNF426, OSGIN1, FDXACB1, CFAP68, BET1, NPTN, SYNRG, PDCD6IP, BTBD19, NELFA, SLC36A1, IFT172, ZNF292, RRM1, NAF1, USP54, SENP2, ABCF2, PXT1, BOD1, SLC35B2, NINJ1, CLPTM1L,
NCOA5, XPOT, NEDD4L, CD2AP, LRRC37A3, RPIA, PPP2CA, ZNF337, LAMTOR1, TMEM128, ZNF548, CHLSN, NTMT1, VPS37A, CNOT7, CDK11B, G6PC3, COPS8, XRCC2, COTL1, PPP2R3B, TSC22D2, RCBTB1, TMEM147, HNRNPH2,
SH3BP2, ZBTB5, CACYBP, TPP1, JMJD1C, NEU1, EFTUD2, DNAAF19, IRF2, RGPD2, WWP2, QTRT2, CCDC191, ATP5MC2, SPATA2, ADGRF3, ZNF182, SPACA5, RGL1, FAM174C, KIF5C, NCBP2AS2, NCBP2, RGPD1, GBE1,
IRF2BPL, EMC8, COX4I1, ZNF143, FAM193A, TTC28, MED27, TMEM230, FAM177A1, NECAP1, POC1A, ZMAT1, TMPRSS9, ANGEL1, TNPO1, MTURN, XBP1, UNK, CLEC16A, IKBKG, ZFP91, SLC2A14, CASC3, EEF2, ARPC5,
ACVR1, SERPINF1, SRSF11, RAN, RIMOC1, COMMD8, MDN1, WBP4, FAM13A, UVRAG, ZNF706, HPS1, ING3, LONP1, CATSPERD, AP1G1, YJU2B, DPH5, GPR108, STMN1, CSRNP1, SLC60A2, HSCB, CHEK2, LRRC40,
VPS11, DNAJB12, TMEM116, SF3B5, FBXO34, GGCX, SLC39A14, ZNF438, TBCCD1, SEPTIN9, GSTA4, FNDC3A, EED, NDUFB6, LOC100421372, HSPA14, CDNF, NUP188, DOLK, PGBD4, EMC7, TOP3A, SMCR8, CASP10, LASP1,
CSTF1, AURKA, DYNLT2, PCBP2, NDUFA10, ERMARD, NR1D1, ETF1, ARNT, SLC31A1, MIB2, RABEP1, DNAJB11, SPATA1, GNG5, RELA, RNASEH1, SLC37A3, MZF1, RPS27, TRAPPC14, MED28, DNAJA3, ANKRD40, EIF4G1,
WDR53, FBXO45, CRKL, CCDC169-SOHLH2, CCDC169, NUP155, FAM131A, CEP57, KDM4C, ZNF26, PHF19, SKAP2, TNFAIP3, SDSL, TOM1, FKBP15, FNIP1, SLC25A36, TNRC6B, MYDGF, RNF141, ZCCHC8, JMY, FKTN, RANBP2
